ALDH8A1 (Homo sapiens): relations recorded in MSigDB transcription factor motif sets

ALDH8A1 has its expression controlled by FOXO4.